abnormal CNS glial cell morphology
Mus musculus, Mouse Genome Informatics, Mammalian Phenotype annotations of single-gene genotypes

any structural anomaly of non-neuronal cells of the central nervous system that form the myelin insulation of nervous pathways, guide neuronal migration during development, and exchange metabolites with neurons

Identifier: MP:0000952
Synonyms: abnormal CNS glia morphology
Parent terms: is a abnormal glial cell morphology
Child terms with annotated genes: abnormal microglial cell morphology (89); abnormal oligodendrocyte morphology (50); abnormal astrocyte morphology (162); abnormal radial glial cell morphology (42)

Genes whose perturbation gives this phenotype (25):
- Hgs (HGF-regulated tyrosine kinase substrate): Hgs<tn>/Hgs<tn> PMID:6024256
- Ndst1 (N-deacetylase/N-sulfotransferase (heparan glucosaminyl) 1): Ndst1<tm1.1Grob>/Ndst1<tm1.1Grob> PMID:16020517
- Mapk8ip3 (mitogen-activated protein kinase 8 interacting protein 3): Mapk8ip3<tm1Plhn>/Mapk8ip3<tm1Plhn> PMID:15572149
- Acp2 (acid phosphatase 2, lysosomal): Acp2<nax>/Acp2<nax> PMID:15503243
- Cables1 (CDK5 and Abl enzyme substrate 1): Cables1<Tg(CAG-rtTA,CAG-tTS)138Utr>/Cables1<Tg(CAG-rtTA,CAG-tTS)138Utr> PMID:20967545
- Cav1 (caveolin 1, caveolae protein): Cav1<tm1Mls>/Cav1<tm1Mls> PMID:21203469
- Cd81 (CD81 antigen): Cd81<tm1Lvy>/Cd81<tm1Lvy> PMID:12357429
- Dner (delta/notch-like EGF repeat containing): Dner<tm1Hta>/Dner<tm1Hta> PMID:15965470
- Ptpn6 (protein tyrosine phosphatase, non-receptor type 6): Ptpn6<me>/Ptpn6<me> PMID:11745639
- Igf2bp1 (insulin-like growth factor 2 mRNA binding protein 1): Igf2bp1<Gt(OST33739)Lex>/Igf2bp1<Gt(OST33739)Lex> PMID:24192035
- Plp1 (proteolipid protein (myelin) 1): Plp1<jp-4J>/Y PMID:8829919
- Npc1 (NPC intracellular cholesterol transporter 1): Npc1<m1N>/Npc1<m1N> PMID:11530237
- Hgsnat (heparan-alpha-glucosaminide N-acetyltransferase): Hgsnat<tm1a(EUCOMM)Wtsi>/Hgsnat<tm1a(EUCOMM)Wtsi> PMID:27491071
- Chd7 (chromodomain helicase DNA binding protein 7): Chd7<Gt(S20-7E1)Sor>/Chd7<+> PMID:36288662
- Ldlr (low density lipoprotein receptor): Ldlr<tm1Her>/Ldlr<tm1Her> PMID:18410513
- Lif (leukemia inhibitory factor): Lif<tm1Stw>/Lif<tm1Stw> PMID:9740023
- Il6 (interleukin 6): Il6<tm1Kopf>/Il6<tm1Kopf> PMID:12223557
- Cbln1os (cerebellin 1 precursor protein opposite strand): Cbln1os<em1Xis>/Cbln1os<em1Xis> PMID:33762741
- Marveld1 (MARVEL (membrane-associating) domain containing 1): Marveld1<tm1.2Liy>/Marveld1<tm1.2Liy> PMID:30250269
- Prkn (parkin RBR E3 ubiquitin protein ligase): Prkn<tm1Ccs>/Prkn<tm1Ccs> PMID:21212098
- Cacna2d2 (calcium channel, voltage-dependent, alpha 2/delta subunit 2): Cacna2d2<du>/Cacna2d2<du> PMID:4177347
- Gfap (glial fibrillary acidic protein): Gfap<tm4Ito>/Gfap<tm4Ito> PMID:12177195
- Gpr34 (G protein-coupled receptor 34): Gpr34<tm1.1Shbg>/Gpr34<tm1.1Shbg> PMID:21097509
- Ncam1 (neural cell adhesion molecule 1): Ncam1<tm1Cgn>/Ncam1<tm1Cgn> PMID:17682066
- Abcd2 (ATP-binding cassette, sub-family D member 2): Abcd2<tm1Apuj>/Abcd2<tm1Apuj> PMID:16223892

Further genes annotated to more specific terms (252):
2310039L15Rik, 2310061I04Rik, 9630013A20Rik, Abcd1, Abhd12, Acbd5, Adgrg1, Adrb2, Afg3l2, Aga, Aipl1, Akr1c14, Alg13, Als2, Ap5z1, App, Arsa, Arsg, Asah1, Aspa, Aspm, Ass1, Atoh7, Atp13a2, Atp1a3,
Atp2b1, Atr, Atrn, Atxn3, Atxn7, B4gat1, Bloc1s2, Braf, Cacna1g, Cadm1, Canx, Cbs, Cd200, Cd40lg, Cdkn1b, Cers1, Cers6, Chsy1, Clcn3, Clcn7, Cln3, Cln6, Clp1, Cntf, Cntnap2,
cod, Col4a1, Coq9, Cp, Crb1, Crppa, Csf1, Csf1r, Ctsd, Cx3cr1, Dmd, Dnai1, Drd2, Dync1h1, Ebi3, Eif2b4, Eif2b5, Eml1, Epg5, Erbb2, Ercc2, Ercc6, Ercc8, Ermn, Esr2,
Fa2h, Fam161a, Fam76b, Fig4, Fkrp, Folh1, Foxc1, Foxj1, Foxp2, Fshr, Fuca1, Galc, Gatad2b, Gba1, Gjc2, Gli3, Gls, Gnat2, Gnptab, Gns, Gpr101, Gpr17, Grn, Hax1, Hepacam,
Hes5, Hfe, Hivep2, Hoxb8, Hprt1, Hsd17b4, Hsf1, Hspg2, Htra2, Htt, Id4, Idua, Il18, Il1b, Il34, Il4, Il4ra, Il6st, Impg2, Ins2, Iqsec2, Ireb2, Itgb8, Kcna1, Kcna5,
Kcnj10, Kcnk13, Kcnq3, Klk6, L2hgdh, Lama1, Lamb2, Lamc1, Lifr, Lrrk2, Ltn1, Lyst, Mag, Map2k1, Map3k1, Mapt, Matr3, Mbp, Mdga2, Mfsd8, Mgat5b, Mgrn1, Mir592, Mlc1, Mmp12,
Mmp9, Mrpl3, Mt3, Ndrg2, Ndufs4, Neu1, Neurod1, Neurog2, Nfe2l2, Nhlrc1, Nkx2-2, Nos2, Nr1h2, Nr2e1, Nrg1, Ntrk2, Nxnl1, Ogg1, Olig1, p23-ST1, Pafah1b1, Parl, Pcdha9, Pcdhg, Pdcd6ip,
Pde6b, Pdgfb, Pdgfra, Pea15a, Phf21b, Pi4k2a, Plxna1, Plxnb2, Pomgnt1, Pomgnt2, Pou3f2, Ppt1, Prkab1, Prnp, Prph2, Psap, Pstpip2, Pten, Ptprc, Ptprz1, Pycr2, Qki, Rho, Rora, Rs1,
Rsph9, Scarb2, Scyl1, Serpine2, Sim1, Slc19a3, Slc20a2, Slc25a46, Slc33a1, Slc4a3, Slc6a8, Slc9a6, Smpd3, Snta1, Sod1, Sox10, Spg11, Spi1, Spp1, Sumf1, Susd4, Syne2, Taco1, Tardbp, Tbc1d7,
Tenm4, Tert, Thap11, Tk2, Tlr2, Tmem161b, Tnfrsf1a, Tnfrsf1b, Tnfrsf21, Trappc9, Trib2, Tspan2, Tubb4a, Tyrobp, Vac14, Vegfa, Vim, Vps35, Vps54, Wdfy3, Wdr45, Wwox, Zfp106, Zfp24, Zfp365,
Zfp597, Zfyve26
